Organism: Rattus norvegicus
Source: Gene Ontology annotations
Aspect: biological process
Evidence codes: IBA biological aspect of ancestor; ISO sequence orthology

Genes annotated directly (2):
- Efnb3 (ephrin B3): acts upstream of or within, ISO
- Gap43 (growth associated protein 43): acts upstream of or within, ISO | involved in, IBA

Further genes annotated to more specific terms (7):
App, Diaph1, Diaph2, Foxg1, Robo1, Robo2, Robo3

GO term: axon choice point recognition
The recognition of molecules at a choice point by an axon growth cone; at a choice point the growth cone determines the direction of its future growth.
Identifier: GO:0016198
Parent terms: is a neuron recognition; part of axon guidance
Child terms with annotated genes: axon midline choice point recognition (7)
